Organism: Homo sapiens
Source: miEAA, miRPathDB GO Biological process mature

microRNAs (16):
- hsa-miR-200c-3p
- hsa-miR-222-3p
- hsa-miR-153-3p
- hsa-miR-138-5p
- hsa-miR-140-5p
- hsa-miR-410-3p
- hsa-miR-34a-5p
- hsa-miR-126-3p
- hsa-miR-9-3p
- hsa-miR-199a-5p
- hsa-miR-223-3p
- hsa-miR-638
- hsa-miR-21-5p
- hsa-miR-34c-3p
- hsa-miR-9-5p
- hsa-miR-452-5p

microRNA set: neuronal stem cell population maintenance
